Organism: Mus musculus
Source: Alliance of Genome Resources curated wild-type expression
Aspect: anatomical structure

Genes expressed here (1):
- Foxo1 (forkhead box O1): (TS24, knock-in reporter) PMID:21397048

Structure: spinal vein
Identifier: EMAPA:18255
Parent terms: is a vein
